Organism: Drosophila melanogaster
Source: Gene Ontology annotations
Aspect: biological process
Evidence codes: IMP mutant phenotype

Genes annotated directly (1):
- flw (flapwing): involved in, IMP PMID:410901

Further genes annotated to more specific terms (9):
- abd-A (abdominal A)
- Col4a1 (Collagen type IV alpha 1)
- EcR (Ecdysone receptor)
- Fit1 (Fermitin 1)
- Fit2 (Fermitin 2)
- LanB1 (LanB1)
- sd (scalloped)
- tin (tinman)
- wupA (wings up A)

GO term: striated muscle tissue development
The process whose specific outcome is the progression of a striated muscle over time, from its formation to the mature structure. Striated muscle contain fibers that are divided by transverse bands into striations, and cardiac and skeletal muscle are types of striated muscle. Skeletal muscle myoblasts fuse to form myotubes and eventually multinucleated muscle fibers. The fusion of cardiac cells is very rare and can only form binucleate cells.
Identifier: GO:0014706
Parent terms: is a muscle tissue development
Child terms with annotated genes: cardiac muscle tissue development (9)
